# increased circulating vldl triglyceride level

Organism: Mus musculus (genes given as human orthologs)
Source: Harmonizome dataset MPO Gene-Phenotype Associations
Set type: phenotype
Association: gene-phenotype associations from phenotyping studies of knockout mice
Measurement: association by various assays depending on phenotype

higher than average concentration in the blood of very low density lipoprotein, which normally transports triglycerides from the intestine and liver to muscle and adipose tissue (Mammalian Phenotype Ontology, MP_0003975)

Genes (9):
COL18A1 LDLR ABCG5 LPIN1 APOE CD36 TRA2B LPL CAV1

Link: http://www.informatics.jax.org/searches/Phat.cgi?id=MP:0003975
